SW1710
Homo sapiens, Harmonizome dataset Sanger Dependency Map Cancer Cell Line Proteomics

cell line derived from Bladder Carcinoma Tumour (Cell Model Passports, SIDM00420)

Link: https://cellmodelpassports.sanger.ac.uk/passports/SIDM00420
Set type: cell line
Association: gene-cell line associations by differential expression of genes across cell lines
Measurement: protein expression by mass spectrometry

Higher abundance (100):
CCDC88A APMAP MARCKS ABLIM3 TPM2 RPL4 RPL6 ITGB3 VWA5A SCOC SNRNP200 RPS4X ATF7IP RPL35A RPL32 DHCR24 MICAL2 PARD3 WAS BET1 PEG10 P3H2 TPM1 RPL27 SF3B1
GLS COG2 PPME1 RAB27B MIR3179-1 SEC61G APOL2 RTN3 FAM162A NMRK2 SLC25A10 STAT1 JAK1 RPL13A RPS9 ACTA1 RPL18A RPL3 RPL10A CEPT1 RPS27 RRAS2 GYS1 EPB41 WDR89
MBOAT7 ALDH18A1 PLOD1 CRTAP VKORC1 GNAI3 NRAS RAB11B POLE RPL28 RPL17 DAPK3 RPS11 GNB1 PRPF8 QPCTL RPS15A SIRPA ZNF248 DERL1 AP2M1 ABHD12 NEXN P4HA2 FSTL1
BANF1 SAR1A CNN3 RPL7 RALA DPM3 UGT1A6 OSBPL8 ESRRB ESYT1 MYH11 THBS1 GFRA1 CD151 RPL7A CRYZ RPL15 GNA11 OFD1 RPL18 CDK5R2 ROR1 RMND1 THOC5 GYS2

Lower abundance (98):
- AAMP (angio associated migratory cell protein)
- ABAT (4-aminobutyrate aminotransferase)
- ADK (adenosine kinase)
- ALG3 (ALG3 alpha-1,3- mannosyltransferase)
- AMPH (amphiphysin)
- ARL2BP (ARF like GTPase 2 binding protein)
- ARMC1 (armadillo repeat containing 1)
- ARMC9 (armadillo repeat containing 9)
- ATN1 (atrophin 1)
- ATP6V0D2 (ATPase H+ transporting V0 subunit d2)
- AURKAIP1 (aurora kinase A interacting protein 1)
- C9orf40 (chromosome 9 open reading frame 40)
- CC2D1B (coiled-coil and C2 domain containing 1B)
- CCDC43 (coiled-coil domain containing 43)
- CDC45 (cell division cycle 45)
- CDCA7L (cell division cycle associated 7 like)
- CHD6 (chromodomain helicase DNA binding protein 6)
- CHMP5 (charged multivesicular body protein 5)
- CHTF8 (chromosome transmission fidelity factor 8)
- CIAPIN1 (cytokine induced apoptosis inhibitor 1)
- CMBL (carboxymethylenebutenolidase homolog)
- CNNM4 (cyclin and CBS domain divalent metal cation transport mediator 4)
- CNOT11 (CCR4-NOT transcription complex subunit 11)
- COA7 (cytochrome c oxidase assembly factor 7)
- COMMD6 (COMM domain containing 6)
- CPSF4 (cleavage and polyadenylation specific factor 4)
- CUEDC2 (CUE domain containing 2)
- DCK (deoxycytidine kinase)
- DNAH9 (dynein axonemal heavy chain 9)
- ELP2 (elongator acetyltransferase complex subunit 2)
- EML3 (EMAP like 3)
- EXOC6B (exocyst complex component 6B)
- FHOD1 (formin homology 2 domain containing 1)
- FMNL1 (formin like 1)
- HINT2 (histidine triad nucleotide binding protein 2)
- HIRIP3 (HIRA interacting protein 3)
- HMBS (hydroxymethylbilane synthase)
- HTATSF1 (HIV-1 Tat specific factor 1)
- IFNAR1 (interferon alpha and beta receptor subunit 1)
- IL17RA (interleukin 17 receptor A)
- ISCA2 (iron-sulfur cluster assembly 2)
- ITGB6 (integrin subunit beta 6)
- ITSN2 (intersectin 2)
- LOC105369341 (uncharacterized LOC105369341)
- LSP1 (lymphocyte specific protein 1)
- LYRM7 (LYR motif containing 7)
- MAFG (MAF bZIP transcription factor G)
- MED21 (mediator complex subunit 21)
- METTL3 (methyltransferase 3, N6-adenosine-methyltransferase complex catalytic subunit)
- MILR1 (mast cell immunoglobulin like receptor 1)
- MIS12 (MIS12 kinetochore complex component)
- MLH1 (mutL homolog 1)
- MLST8 (MTOR associated protein MLST8)
- NDUFAF5 (NADH:ubiquinone oxidoreductase complex assembly factor 5)
- NHS (NHS actin remodeling regulator)
- NOL12 (nucleolar protein 12)
- NT5C2 (5'-nucleotidase, cytosolic II)
- NUBPL (NUBP iron-sulfur cluster assembly factor, mitochondrial)
- OGFOD1 (2-oxoglutarate and iron dependent oxygenase domain containing 1)
- OPLAH (5-oxoprolinase, ATP-hydrolysing)
- OSBP2 (oxysterol binding protein 2)
- OXSM (3-oxoacyl-ACP synthase, mitochondrial)
- PDE1C (phosphodiesterase 1C)
- PLCL2 (phospholipase C like 2)
- POLR3C (RNA polymerase III subunit C)
- PPP4C (protein phosphatase 4 catalytic subunit)
- PROM2 (prominin 2)
- PRPSAP2 (phosphoribosyl pyrophosphate synthetase associated protein 2)
- PRR3 (proline rich 3)
- RABEP2 (rabaptin, RAB GTPase binding effector protein 2)
- RABGGTB (Rab geranylgeranyltransferase subunit beta)
- RASSF5 (Ras association domain family member 5)
- RPL37 (ribosomal protein L37)
- RPTOR (regulatory associated protein of MTOR complex 1)
- SERF2 (small EDRK-rich factor 2)
- SFXN4 (sideroflexin 4)
- SLU7 (spliceosome associated SLU7)
- SMAP2 (small ArfGAP2)
- SMG9 (SMG9 nonsense mediated mRNA decay factor)
- STK11IP (serine/threonine kinase 11 interacting protein)
- SUCLA2 (succinate-CoA ligase ADP-forming subunit beta)
- TAOK3 (TAO kinase 3)
- TIMELESS (timeless circadian regulator)
- TIMM9 (translocase of inner mitochondrial membrane 9)
- TLK2 (tousled like kinase 2)
- TMEM184C (transmembrane protein 184C)
- TMEM97 (transmembrane protein 97)
- TSEN15 (tRNA splicing endonuclease subunit 15)
- TTC22 (tetratricopeptide repeat domain 22)
- TTC9C (tetratricopeptide repeat domain 9C)
- UBA5 (ubiquitin like modifier activating enzyme 5)
- UBE2R2 (ubiquitin conjugating enzyme E2 R2)
- UBE3A (ubiquitin protein ligase E3A)
- UBR7 (ubiquitin protein ligase E3 component n-recognin 7)
- WWC1 (WW and C2 domain containing 1)
- ZBTB7B (zinc finger and BTB domain containing 7B)
- ZNF384 (zinc finger protein 384)
- ZNHIT2 (zinc finger HIT-type containing 2)
